Transcription factor: NKRF (NFKB repressing factor)
Species: Homo sapiens
Database: ChEA3 tissue library, skin
Content: genes co-expressed with the factor in samples of this tissue

Co-expressed genes (300):
CDC25A, TOMM20, SERBP1, NUCLEOLIN, DHFR, HSPD1, GATA4, DARS2, NDC1, CCDC181, EXO1, NKX2-5, PTGES3, DTL, NUP205, CCT4, CSE1L, AK2, NCAPD3, GLO1, DHX9, E2F6P4, DDX21, FANCI, MNX1,
RFC3, SMC1A, URB2, LIN9, USP1, CDX2, CAPRIN1, RUMY2, NUP153, RBM11, TCP1, NAA50, NOLC1, RPRD1A, RPS2, XPO1, C1QBP, CCT2, CDC7, RUMY4, PAICS, UBA2, AMOT, EIF3C, ETF1,
PRDM13, NCAPG2, PIP5K1A, RPL6, HOXD13, IPO7, NCAPG, SMC4, RUMY3, NKX6-1, ANP32A, NPM1, HNRNPU, PARP1, RP11-415I12.2, TAF5L, SSRP1, HNRNPAB, RFWD3, ERCC6L, NUP188, MCM4, SFXN1, HNRNPA1, IARS2,
RRP1B, USP10, TOPBP1, POU4F1, FEN1, BARHL2, RNF138, NUP133, RFC5, WBP11, HNRNPA2B1, CCT6A, DCLRE1A, HEY1, PPP1CC, DEPDC1, SYNCRIP, RBBP7, RCC1, NUCKS1, SUPT16H, HSP90AA1, TSR1, RHOXF1P3, HAUS6,
HEATR1, GMPS, ZNF768, MCM10, TRIP13, TASOR2, PA2G4, IPO5, DCAF1, HMX1, GSPT1, KIF11, JPT2, HMMR, LBX1, PRPF19, UCK2, DPY19L1, RADX, POLA1, CRYGD, TMPO, NKX2-4, RACGAP1, KPNB1,
NSUN2, CCT7, DUXAP8, RPA1, HSP90AB1, VRK1, AATF, HSPA8, CYCS, RSL1D1, WDR82, HDAC1, DCAF12, CCNA2, MIEF1, HDAC2, ALKAL1, DSCC1, IRS4, AHCTF1, RPSA, SMARCC1, PRPS1, YWHAG, XPO5,
KHDRBS1, PRMT6, CBX3, IMMT, TOMM70, CKAP5, UBQLN1, RP11-761N21.2, RRM1, ATAD2, TFAM, UBR7, PES1, DEPDC1B, PSME3, HASPIN, CTPS1, SF3A1, RP6-24A23.6, TOP2A, AD000091.3, HNRNPM, SRSF1, CHERP, CDCA5,
CCT8, KIF4A, TCOF1, XPO7, RBBP8, CDC6, PLS3, JPH1, TXLNG, SPINK2, TWNK, NAT10, PRPF4, NCAPH, RBM12, LAS1L, MARS2, PTPN11, LA16C-60H5.7, HOXB4, UBE3C, CCT5, TAF15, MCM2, LMNB1,
MZT1, DCLRE1B, HMGN1, SLC25A24, RRS1, ELP1, HOXB9, HSPA9, SF3B3, PPP3R1, GBX1, AGPS, PPM1G, SMC2, DONSON, KHSRP, GTF3C4, NUF2, RPS4X, CBX1, PDSS1, FAF1, RNF40, TBX20, HSPA4,
WDR5, LRPPRC, TRAP1, CENPH, LYAR, GEMIN4, MCIDAS, OLA1, RPRM, TMPOP2, CEBPZ, NUS1, RP11-345F18.1, RP11-598P20.3, AGPAT5, UCHL5, DCUN1D5, MCM7, GEMIN5, KDM1A, YWHAQ, CDCA2, DEK, ARHGAP19, ZCCHC12,
MAGEA2, MTPN, ZNF146, POLR1B, SRSF9, ENOPH1, HDGF, AC126544.4, PLK4, DESI2, MTHFD1, ABCE1, RUVBL1, ANLN, ZNF41, SHISA8, EFTUD2, GART, ANP32B, PPP1R8, CLPB, DIS3, TACC3, NUDT21, ORC1,
OCRL, PTBP1, API5, BCOR, POGK, C1QL4, MAZ, UTP20, PDX1, HNRNPC, UTP14A, YBX1, NUS1P2, SMIM45, PDXP, ENO1, AIFM1, TOP1, TRMT6, EIF4G2, ZNF664, NKX3-2, LRRC59, MASTL, GOLM1
